Gene list: Machupo mammarenavirus L protein
Species: Homo sapiens
Database: Enrichr library Virus-Host PPI P-HIPSTer 2020
Set type: human proteins that interact, or are predicted to interact, with a virus or viral protein
Resource: http://phipster.org/

Genes (124):
RBL1, SPTAN1, STX10, RSL1D1, RPL35, CREBBP, PKM, HESX1, BAG5, RHOA, YWHAH, PROP1, TERF1, DNAJB7, STAT3, EZR, ELAVL1, SUMO2, DMBX1, STX1B, STX6, SNX32, DUX4, MSN, SUMO1,
TNNI2, CDK5, KALRN, APP, UPF1, ANHX, RB1, TLN1, CTNNB1, DNAJC15, FN1, NKX2-5, MSX2, YWHAQ, IL12B, GBX2, YWHAG, TUBG1, SGTA, HOXD3, DST, VARS1, DUX4L5, HMX1, PRRX1,
BRCA1, MIXL1, DUX4L6, NCOR1, BAG3, ARHGEF4, ACBD7, H4C1, UBC, CAND1, DUX4L3, STK25, HSPA8, SOX30, GOLGA4, PEX5, RBL2, CTNNA2, H2BC1, SPTA1, GRB2, APOA4, TNNI1, TCF7, CHERP,
H2AX, ACTN2, LIG4, APC, SFN, YWHAZ, ESR1, TERF2, ACTN1, HOXA1, SRC, PPP2R5C, MEIS2, STAT1, ABL1, MACF1, STUB1, MEIS3P2, EP300, HGS, NKX6-2, NKX2-2, PSMD1, H2BC21, ACTN4,
DUX4L4, DUX4L9, DUX4L2, HSPA5, STX11, HMGXB4, HOXC5, TUBA1A, DNAJB8, RAD23B, OTX2, UBD, MGST2, CALM1, CDC27, DUX4L7, POU2F1, HSPA4, ATM, PXN, YWHAB, YWHAE, TTC32, SIX2
